DEPRESSION IN SMOKERS
Homo sapiens, Enrichr library GWAS Catalog 2025

Set type: genes mapped to variants associated with a trait
Resource: https://www.ebi.ac.uk/gwas

Genes (39):
ACKR3, ADAMTSL1, AK9, ALG8, CACNA2D3, CDH19, CDKAL1, CHRM3, CNR1, DFFA, EML1, ENAH, EXT1, FIG4, FYB1, GALM, JCAD, KLF2, MBP, MC5R, MCM9, MDGA2, MICAL1, MSC, NR4A3,
NRIP1, PZP, RAPGEF5, RASGEF1B, RNGTT, RPL38, SCG2, SH3BP4, SLC1A3, SYT13, ZBTB24, ZC3H7A, ZNF417, ZNF506
